foxc2
Homo sapiens, Harmonizome dataset GeneRIF Biological Term Annotations

forkhead box C2. This gene belongs to the forkhead family of transcription factors which is characterized by a distinct DNA-binding forkhead domain. The specific function of this gene has not yet been determined; however, it may play a role in the development of mesenchymal tissues. [provided by RefSeq, Jul 2008] (NCBI Entrez Gene Database, 2303)

Set type: biological term
Association: gene-biological term associations from literature-supported statements describing functions of genes
Measurement: association by literature curation

Genes (11):
CTNND1, PROX1, FOXO3, LNX2, FOXC2, GLI1, SYAP1, ECE1, TNF, SERPINE1, FLT4
